GRIK5 (Homo sapiens): relations recorded in curated interaction databases

GRIK5 interacts with ADCY6 (BioGRID) [PMID 33961781]; DLG3 (BioGRID/HPRD) [PMID 9808460]; DLG4 (BioGRID/HPRD) [PMID 9808460, 11279111]; GOLM1 (IntAct/HPRD) [PMID 16169070]; GPAA1 (IntAct/HPRD) [PMID 16169070]; GRID2 (BioGRID/HPRD) [PMID 12573530]; GRIK2 (BioGRID/HPRD) [PMID 8288598, 9466455, 15583001]; GRIK3 (BioGRID/HPRD) [PMID 9466455]; LRSAM1 (IntAct/HPRD) [PMID 16169070]; MLF1 (IntAct/BioGRID/HPRD) [PMID 16169070]; PORCN (BioGRID) [PMID 33961781]; PRKN (BioGRID) [PMID 35256949]; RNF123 (BioGRID) [PMID 29676528]; TRIM28 (BioGRID) [PMID 29955894].